Disease: epidermal nevus
Species: Rattus norvegicus
Database: Rat Genome Database disease ontology annotations
Description: A skin disease characterized by localized epidermal thickening with hyperpigmentation that develops at or shortly after birth.
Identifier: DOID:0111162
Synonyms: epidermal naevus; nonepidermolytic keratinocytic nevus
Parent terms: is a skin disease; is a Nevus
Child terms with annotated genes: Nevus Comedonicus (1)
Evidence codes: ISO sequence orthology

Genes annotated directly (10):
- Chd2 (chromodomain helicase DNA binding protein 2): ISO from ClinVar PMID:23708187
- Col7a1 (collagen type VII alpha 1 chain): ISO from ClinVar PMID:28492532
- Fgfr3 (fibroblast growth factor receptor 3): ISO from CTD; ISO from OMIM; ISO from ClinVar PMID:10; 1 more
- H1f4 (H1.4 linker histone, cluster member): ISO from ClinVar PMID:25741868
- Hras (HRas proto-oncogene, GTPase): ISO from CTD; ISO from OMIM; ISO from ClinVar PMID:11150980
- Kras (KRAS proto-oncogene, GTPase): ISO from ClinVar PMID:11668624
- Lrrc56 (leucine rich repeat containing 56): ISO from ClinVar PMID:11150980
- Nras (NRAS proto-oncogene, GTPase): ISO from CTD; ISO from OMIM; ISO from ClinVar PMID:10821536
- Pik3ca (phosphatidylinositol-4,5-bisphosphate 3-kinase, catalytic subunit alpha): ISO from CTD; ISO from OMIM; ISO from ClinVar PMID:17376864
- Slc16a2 (solute carrier family 16 member 2): ISO from ClinVar PMID:21835051

Further genes annotated to more specific terms (1):
Nek9
